# Dermatographic urticaria

Organism: Homo sapiens
Source: Human Phenotype Ontology gene annotations

An exaggerated whealing tendency when the skin is stroked, that is, formation of red, itchy bumps and lines on the skin as a result of pressure on the skin (for instance, stroking the skin with a pen or tongue depressor).

Genes with this phenotype in their diseases (14):
- IL12A (interleukin 12A): Primary biliary cholangitis (ORPHA:186, very frequent)
- IL12RB1 (interleukin 12 receptor subunit beta 1): Primary biliary cholangitis (ORPHA:186, very frequent)
- IRF5 (interferon regulatory factor 5): Primary biliary cholangitis (ORPHA:186, very frequent)
- KIT (KIT proto-oncogene, receptor tyrosine kinase): Cutaneous mastocytoma (ORPHA:79455, very rare)
- MMEL1 (membrane metalloendopeptidase like 1): Primary biliary cholangitis (ORPHA:186, very frequent)
- PLCG2 (phospholipase C gamma 2): familial cold autoinflammatory syndrome 3 (OMIM:614468, 1/5)
- POU2AF1 (POU class 2 homeobox associating factor 1): Primary biliary cholangitis (ORPHA:186, very frequent)
- SERPING1 (serpin family G member 1): Hereditary angioedema type 1 (ORPHA:100050, very frequent)
- SLC27A4 (solute carrier family 27 member 4): ichthyosis prematurity syndrome (OMIM:608649)
- SPIB (Spi-B transcription factor): Primary biliary cholangitis (ORPHA:186, very frequent)
- SPINK5 (serine peptidase inhibitor Kazal type 5): Netherton syndrome (OMIM:256500, 1/1)
- SUPT16H (SPT16 homolog, facilitates chromatin remodeling subunit): neurodevelopmental disorder with dysmorphic facies and thin corpus callosum (OMIM:619480, 1/5)
- TNFSF15 (TNF superfamily member 15): Primary biliary cholangitis (ORPHA:186, very frequent)
- TNPO3 (transportin 3): Primary biliary cholangitis (ORPHA:186, very frequent)

Genes in whose patients this phenotype was looked for and not seen (1):
- ADGRE2 (adhesion G protein-coupled receptor E2): autosomal dominant vibratory urticaria (OMIM:125630, 0/9)

Identifier: HP:0011971
Synonyms: Dermatographism; Dermographism; Skin writing
Parent terms: is a Physical urticaria
